PYM1 (Homo sapiens): relations recorded in curated interaction databases

PYM1 interacts with ACIN1 (BioGRID) [PMID 22939629]; AKAP1 (IntAct/BioGRID) [PMID 26496610]; ALYREF (BioGRID) [PMID 35831314]; ANKRD49 (BioGRID) [PMID 33961781]; APP (BioGRID) [PMID 21832049]; ATP5PB (BioGRID) [PMID 33961781]; BAP1 (BioGRID) [PMID 35446349]; BRD4 (BioGRID) [PMID 31239290]; BYSL (BioGRID) [PMID 22863883]; CAPRIN1 (BioGRID) [PMID 29395067]; CASC3 (IntAct/DIP/BioGRID) [PMID 19478851, 28514442, 33961781]; CDA (IntAct/BioGRID) [PMID 28514442, 33961781]; CDC27 (BioGRID) [PMID 32152539]; CDKN2C (IntAct/BioGRID) [PMID 28514442, 33961781]; CFTR (IntAct) [PMID 36012204]; CLIC4 (BioGRID) [PMID 35831314]; DCAF15 (BioGRID) [PMID 31452512]; DCAF5 (IntAct/BioGRID) [PMID 28514442, 33961781]; DDX39B (BioGRID) [PMID 22939629]; DEK (BioGRID) [PMID 22939629]; DNAJB7 (BioGRID) [PMID 33957083]; DNAJC2 (BioGRID) [PMID 33957083]; DNAJC8 (BioGRID) [PMID 33957083]; DNTTIP1 (BioGRID) [PMID 26344197]; E2F4 (BioGRID) [PMID 35253629].
PYM1 interacts with EFTUD2 (BioGRID) [PMID 28515276]; EIF2S3 (BioGRID) [PMID 26344197]; EIF4A3 (IntAct/DIP/BioGRID) [PMID 19478851, 23084401, 35831314]; EMC2 (IntAct/BioGRID) [PMID 26496610]; EP300 (BioGRID) [PMID 33742100]; ESR1 (IntAct/BioGRID) [PMID 31527615, 33731348]; EZH2 (BioGRID) [PMID 27634302]; FAU (BioGRID) [PMID 22863883]; FGB (IntAct/BioGRID) [PMID 28514442, 33961781]; FZR1 (BioGRID) [PMID 33306668]; GSX1 (BioGRID) [PMID 33961781]; GTF2E2 (IntAct/BioGRID) [PMID 28514442, 33961781]; HDLBP (BioGRID) [PMID 36244648]; ISG15 (BioGRID) [PMID 16009940]; JUN (IntAct) [PMID 25609649]; KCMF1 (BioGRID) [PMID 22863883]; KCNA6 (BioGRID) [PMID 33961781]; KIFBP (BioGRID) [PMID 33961781]; KLHL20 (BioGRID) [PMID 33961781]; LRRC59 (BioGRID) [PMID 32788342, 34079125]; LRRK2 (IntAct) [PMID 24947832]; MAD2L1 (IntAct/BioGRID) [PMID 28514442, 33961781]; MAD2L1BP (IntAct/BioGRID) [PMID 28514442, 33961781]; MAFB (BioGRID) [PMID 31822558]; MAGOH (IntAct/DIP/BioGRID) [PMID 16209946, 18066079, 19410547, 19478851, 23084401, 24981860 and 5 more].
PYM1 interacts with MAGOHB (IntAct/BioGRID) [PMID 26496610, 35831314]; MAP4K1 (BioGRID) [PMID 32640226]; MAP4K2 (BioGRID) [PMID 32640226]; MAPT (IntAct) [PMID 26269332, 35063084]; MAST3 (IntAct/BioGRID) [PMID 25852190]; MND1 (BioGRID) [PMID 33961781]; MOB1B (BioGRID) [PMID 33961781]; MOV10 (BioGRID) [PMID 22658674]; MRRF (BioGRID) [PMID 32877691]; MSX2 (BioGRID) [PMID 35356984]; MYC (BioGRID) [PMID 35013218]; MYCN (BioGRID) [PMID 35013218]; NAA40 (BioGRID) [PMID 33916271]; NCBP3 (IntAct) [PMID 26382858]; NEDD4 (BioGRID) [PMID 19953087]; NEDD4L (BioGRID) [PMID 19953087]; NELFA (IntAct/BioGRID) [PMID 26496610]; NELFE (BioGRID) [PMID 26344197]; NXF1 (BioGRID) [PMID 22658674]; PAK4 (IntAct) [PMID 29100370]; PNO1 (BioGRID) [PMID 22863883]; POT1 (IntAct/BioGRID) [PMID 21044950]; PRNP (IntAct/BioGRID) [PMID 18482256]; RABGGTA (BioGRID) [PMID 33961781]; RAF1 (BioGRID) [PMID 36244648].
PYM1 interacts with RBM8A (IntAct/DIP/BioGRID) [PMID 16209946, 16601204, 18066079, 19410547, 19478851, 24981860 and 7 more]; RC3H1 (BioGRID) [PMID 30209976]; RC3H2 (BioGRID) [PMID 30209976]; RNPS1 (BioGRID) [PMID 22939629]; RPL23 (IntAct) [PMID 19410547]; RPL35A (BioGRID) [PMID 33961781]; RPS10 (BioGRID) [PMID 22863883]; RPS12 (BioGRID) [PMID 22863883]; RPS13 (BioGRID) [PMID 22863883]; RPS14 (BioGRID) [PMID 22863883]; RPS15A (BioGRID) [PMID 22863883]; RPS16 (IntAct/BioGRID) [PMID 22863883, 28514442]; RPS18 (BioGRID) [PMID 22863883]; RPS19 (BioGRID) [PMID 22863883]; RPS2 (BioGRID) [PMID 22863883]; RPS20 (BioGRID) [PMID 22863883]; RPS23 (BioGRID) [PMID 22863883]; RPS24 (BioGRID) [PMID 22863883, 34079125]; RPS25 (BioGRID) [PMID 22863883]; RPS26 (BioGRID) [PMID 22863883]; RPS27 (BioGRID) [PMID 22863883]; RPS27L (BioGRID) [PMID 22863883]; RPS28 (BioGRID) [PMID 22863883]; RPS29 (BioGRID) [PMID 22863883]; RPS3 (BioGRID) [PMID 22863883].
PYM1 interacts with RPS3A (BioGRID) [PMID 22863883]; RPS4X (BioGRID) [PMID 22863883]; RPS5 (BioGRID) [PMID 22863883]; RPS6 (IntAct/BioGRID) [PMID 19410547, 22863883]; RPS7 (BioGRID) [PMID 22863883]; RPS8 (BioGRID) [PMID 22863883]; RPS9 (BioGRID) [PMID 22863883]; RTN4IP1 (IntAct/BioGRID) [PMID 21516116, 25416956, 32296183]; SERPINB5 (BioGRID) [PMID 33961781]; SLC25A32 (BioGRID) [PMID 33961781]; SNRNP70 (BioGRID) [PMID 29802200]; SOX2 (BioGRID) [PMID 34732716]; SRPK1 (IntAct/BioGRID) [PMID 25852190]; SRRM2 (BioGRID) [PMID 22939629]; STAU1 (BioGRID) [PMID 36232890]; SUZ12 (BioGRID) [PMID 27634302]; TARDBP (BioGRID) [PMID 20020773]; THRAP3 (BioGRID) [PMID 35831314]; TNKS (BioGRID) [PMID 33961781]; TOE1 (BioGRID) [PMID 22939629]; TOP3B (BioGRID) [PMID 34709727]; TRIM26 (BioGRID) [PMID 33869196]; TRIM67 (BioGRID) [PMID 36215168]; TSR1 (BioGRID) [PMID 22863883]; UBE3A (BioGRID) [PMID 29511261].
PYM1 interacts with UBQLN1 (BioGRID) [PMID 22863883]; UPF1 (BioGRID) [PMID 35831314]; UPF2 (BioGRID) [PMID 35831314]; UPF3B (DIP/BioGRID) [PMID 19478851, 22939629, 35831314]; VRK1 (BioGRID) [PMID 22939629]; XPO1 (BioGRID) [PMID 26673895]; YBX1 (IntAct) [PMID 23986595]; ZNF503 (BioGRID) [PMID 22863883]; ZRANB1 (BioGRID) [PMID 35944360].
PYM1 is in a complex with CASC3 (CORUM) [PMID 16209946]; EIF4A3 (CORUM) [PMID 16209946]; MAGOH (CORUM) [PMID 16209946]; RBM8A (CORUM) [PMID 16209946].